Transcription factor: MNT (MAX network transcriptional repressor)
Organism: Homo sapiens
Source: UniBind robust binding sites (part 1 of 5)
Method: ChIP-seq peaks with a well-placed motif match, within 1000 bases of a transcription start site; from most of the collection's experiments

Genes with a site, most supported first (12391):
LINC01409, ISG15, HES4, ATAD3B, PER3, RERE, SRM, UBIAD1, ACTL8, ALDH4A1, MRTO4, EMC1, RAP1GAP, LYPLA2, STMN1, MIR3917, ZNF593, C1orf232, EYA3, AK2, SMIM12, AGO1, AIRIM, RRAGC, RRAGC-DT,
FOXJ3, YBX1, EBNA1BP2, CFAP57, MIR6733, ELOVL1, ENSG00000288772, DPH2, B4GALT2, CDKN2C, FAF1, AC093424.1, ZZZ3, SYDE2, TRMT13, SASS6, EXTL2, AMPD2, GNAT2, NRAS, LOC124904634, MRPS21, RFX5, RFX5-AS1, UBAP2L,
LTAP1, UBE2Q1, FLAD1, SCAMP3, RUSC1, RUSC1-AS1, MSTO1, AL353807.2, UBQLN4, LAMTOR2, MIR9-1HG, HDGF, PRDX6-AS1, EDEM3, DDX59, UTP25, CENPF, WDR26, COQ8A, IBA57, PGBD5, LOC124904544, ZNF692, ZNF692-DT, LINC00200,
NET1, TASOR2, GDI2, AL596094.1, ARMC3, ENKUR, THNSL1, SELENOOLP, PDSS1, ENSG00000279212, ARHGAP12, MARCHF8, WASHC2C, ENSG00000290460, ERCC6, WASHC2A, WASHC2EP, DNAJC12, SIRT1, DDX21, SUPV3L1, PALD1, PSAP, PPIF, GLUD1,
SHLD2, PANK1, FRA10AC1, NOC3L, ALDH18A1, FRAT2, ENSG00000225850, RRP12, AL355490.2, HPS1, HPS1-AS1, ENSG00000289758, SCD, ENSG00000231188, LZTS2, HPS6, PPRC1, NOLC1, PITX3, TRIM8, ENSG00000272933, TAF5, PDCD11, ATP5MK, MXI1,
SMC3, PDCD4, ENSG00000203497, SFXN4, SEC23IP, NSMCE4A, IKZF5, ACADSB, PTDSS2, RNH1, LRRC56, SLC25A22, RPLP2, TSPAN4, RRP8, ILK, AC091564.2, IPO7, WEE1, MICAL2, PSMA1, LDHA, PRMT3, ALKBH3-AS1, AC087521.3,
CRY2, SLC43A1, TIMM10, CLP1, SELENOH, ENSG00000254732, CCDC86, AP000777.2, B3GAT3, WDR74, MACROD1, ARL2, ARL2-SNX15, CFL1, PC, RAD9A, UNC93B1, ALDH3B1, CTTN, ENSG00000246889, DHCR7, DHCR7-DT, PGM2L1, AP001085.1, MIR548AL,
TAF1D, BKGD, ENSG00000284057, MRE11, ANKRD49, AASDHPPT, KBTBD3, DDX10, REXO2, HINFP, USP2, USP2-AS1, TBCEL, HSPA8, ZNF202, ENSG00000290080, RPUSD4, SIRAL1, TEAD4, NOP2, COPS7A, ENSG00000288814, MAGOHB, AC087239.1, ENSG00000289928,
DDX11, DDX11-AS1, RNA5SP357, PUS7L, IRAK4, SLC38A2, RPAP3, ENSG00000257433, RAPGEF3, SLC48A1, RHEBL1, ENSG00000258017, MCRS1, HOXC13, HOXC13-AS, COPZ1, CD63, CD63-AS1, AC034102.7, ESYT1, AC034102.6, SPRYD4, BAZ2A, R3HDM2, CDK4,
METTL1, EEF1AKMT3, ENSG00000257921, MIRLET7IHG, AC048341.2, RXYLT1, TBK1, AC135279.4, TBC1D15, RLIG1, NUDT4, ENSG00000257252, CEP83, CEP83-DT, UTP20, NT5DC3, ENSG00000257327, HSP90B1, TTC41P, MIR3652, SLC41A2, PWP1, ALKBH2, UNG, MVK,
MMAB, FAM222A, ANAPC7, ATXN2, ATXN2-AS, NAA25, DDX54, RITA1, DRC10, TPCN1, FBXW8, PLA2G1B, SPPL3, ENSG00000286493, CAMKK2, ANAPC5, TMEM120B, PSMD9, ENSG00000256950, AC069503.4, OGFOD2, ABCB9, ENSG00000256028, SBNO1-AS1, GTF2H3,
EIF2B1, DHX37, STX2, EP400P1, CHFR, ENSG00000236617, ZNF26, ZNF84, ZNF84-DT, XPO4, MIPEPP3, LOC101928764, MIPEP, PCOTH, PAN3, HMGB1, HSPH1, BRCA2, ZAR1L, AKAP11, NUFIP1, GPALPP1, TPT1, ENSG00000170919, NEK5,
LOC101929657, BORA, MZT1, DIS3, PIBF1, TPP2, CUL4A, LAMP1, TFDP1, CDC16, OSGEP, APEX1, PIP4P1, PNP, NRL, DCAF11, IPO4, AL136295.17, MIA2, MIA2-AS1, FBXO33, LOC105370460, KLHL28, TOGARAM1, DNAAF2,
SAV1, ENSG00000289866, SOCS4, WDHD1, ATG14, TIMM9, KIAA0586, JKAMP, L3HYPDH, PPM1A, HIF1A, ENSG00000258777, WDR89, LOC105370532, MTHFD1, ENSG00000234911, ATP6V1D, EIF2S1, PTGR2, ENSG00000258653, ANGEL1, AHSA1, VIPAS39, ADCK1, GTF2A1,
GTF2A1-AS1, RPS6KA5, AK7, YY1, PPP2R5C, ENSG00000289049, ZNF839, AL583722.2, ENSG00000279140, OCA2, NOP10, NUTM1, GOLGA8A, VPS18, INO80, CCNDBP1, AC068724.1, LOC124903478, TUBGCP4, ZSCAN29, EIF3J, EIF3J-DT, GALK2, MIR4716, MAPK6,
MAPK6-DT, ATOSA, ENSG00000287500, SPG21, C15orf61, IQCH-AS1, CLN6, ENSG00000260007, KIF23, KIF23-AS1, ULK3, ZSCAN2, AEN, ISG20, RCCD1, ENSG00000258384, ARRDC4, ADAMTS17, SELENOS, MPG, STUB1, CLCN7, NHERF2, ABCA17P, ABCA3,
AMDHD2, ENSG00000215154, LOC652276, PAQR4, ENSG00000289281, IFT38, ENSG00000140650, TMEM186, HAPSTR1, ATF7IP2, RSL1D1, ENSG00000263307, SMG1, KNOP1, IQCK, ENSG00000291073, ENSG00000258186, POLR3E, UBFD1, EARS2, PALB2, DCTN5, ENSG00000262587, LCMT1P1, XPO6,
CLN3, ENSG00000261832, SPNS1, ENSG00000261067, ENSG00000205534, HIRIP3, INO80E, SMG1P5, ZNF771, DCTPP1, ZNF747, ENSG00000261459, SRCAP, SRCAP-AS1, PHKG2, BCL7C, MIR762, AC135048.2, BCKDK, TENT4B, CHD9, HERPUD1, KATNB1, ENSG00000288753, SETD6,
ENSG00000289004, UTP4, CHTF8, DERPC, WWP2, PDPR, CMTR2, LOC102723786, DHODH, AC009053.2, PDPR2P, CFDP1, AC009163.7, SLC7A5, ZFPM1, RNF166, CTU2, APRT, GALNS, TRAPPC2L, CDH15, ZNF778-DT, TCF25, MC1R, VPS53,
WDR81, DPH1, TSR1, ENSG00000289388, MNT, CLUH, AC005696.1, TRPV3, CAMKK1, RN7SL774P, MYBBP1A, PELP1, RPS12P29, PELP1-DT, ARRB2, MED11, AC091153.4, MINK1, RABEP1, NUP88, RPAIN, DHX33, ENSG00000262099, PIMREG, SLC2A4,
TMEM102, ZBTB4, ENSG00000181222, EIF4A1, ENSG00000264772, WRAP53, TP53, ENSG00000288748, ENSG00000288929, CYB5D1, NAA38, ENSG00000280046, PER1, ENSG00000279152, MIR4521, PFAS, TTC19, ZSWIM7, ENSG00000239203, AC104024.4, PLD6, COPS3, PEMT, AC020558.1, SREBF1,
GID4, ATPAF2, B9D1, AC124066.1, AKAP10, AC002094.4, ENSG00000279532, LRRC37B, ENSG00000264300, LIG3, NLE1, PIGW, MYO19, ACACA, SYNRG, AC243585.2, MRPL45, EPOP, RPL23, SNORA21, ACLY, KCNH4, NAGLU, ENSG00000266929, PSME3,
G6PC3, ENSG00000228782, ENSG00000291120, KPNB1, PNPO, ENSG00000234494, ATP5MC1, PHB1, FAM117A, KAT7, PDK2, ENSG00000250282, RSAD1, NME1-NME2, NME1, MBTD1, AKAP1, AKAP1-DT, DHX40, BCAS3, ICAM2, SNORD104, SNHG25, SNORA50C, ENSG00000281311,
DDX5, CEP95, WIPI1, SLC39A11, GPRC5C, RAB37, SLC25A19, JMJD6, METTL23, BIRC5, USP36, SLC25A10, MCRIP1, ASPSCR1, FASN, CCDC57, FN3KRP, ENSG00000263063, TBCD, QTGAL, LPIN2, SEH1L, RNMT, MIMS1, TAF4B,
TRAPPC8, ELP2, SLC39A6, ENSG00000288917, ATP5F1A, SMAD2, DYM, MEX3C, AC064801.1, PHLPP1, TXNL4A, ADNP2, ARID3A, DAZAP1, UQCR11, ENSG00000267059, REXO1, KLF16, AP3D1, TIMM13, GADD45B, SGTA, TLE6, NFIC, ENSG00000252408,
MATK, AC011498.1, HDGFL2, TIPE1, KDM4B, PTPRS, CATSPERD, LONP1, DUS3L, NDUFA11, VMAC, ENSG00000267314, ENSG00000267740, TRIP10, STXBP2, AC008763.1, TIMM44, AC010336.8, CD320, ICAM5, ICAM4-AS1, PDE4A, KEAP1, KRI1, QTRT1,
TNPO2, JUNB, RAD23A, IER2, AC011446.3, GIPC1, ADGRE2, HACL2, SLC27A1, RAB3A, PGPEP1, ELL, UBA52, REX1BD, SUGP2, ARMC6, URI1, ZNF181, AC020910.5, TBCB, POLR2I, ENSG00000279504, ZNF566, ZNF566-AS1, ZNF529,
ZNF529-AS1, ZFP30, HNRNPL, BLVRB, SPTBN4, TMEM91, EXOSC5, BCKDHA, TRAPPC6A, BLOC1S3, PPP1R13L, POLR1G, FOSB, CCDC61, DACT3, DACT3-AS1, BBC3, CCDC9, AC008532.1, DBP, SEC1P, BAX, PRMT1, TBC1D17, AKT1S1,
POLD1, C19orf48P, CTU1, ZNF616, MYADM, SYT5, ZNF787, ZSCAN5A, ZSCAN5A-AS1, ZNF460, ZNF460-AS1, ZNF497, ENSG00000252211, ENSG00000268230, ENSG00000269054, ZNF324, TMEM18, TMEM18-DT, ODC1, ENSG00000257135, NOL10, RN7SL832P, WDR35, WDR35-DT, PUM2,
CAD, GTF3C2, GTF3C2-AS2, WDR43, TTC27, FEZ2, RPS27A, CLHC1, PNPT1, PNO1, DNAAF10, HK2, MAT2A, TMEM150A, EIF2AK3, RPIA, TSGA10, LIPT1, ENSG00000273155, ANAPC1, POLR1B, CKAP2L, DDX18, DBI, C2orf76,
TMEM177, NIFK, TSN, SFT2D3, VMA22, IMP4, DARS1, DARS1-AS1, CERS6, DCAF17, METTL8, DLX2, DLX2-DT, PDK1, ENSG00000225205, NFE2L2, AC079305.1, NUP35, GLS, AC005540.1, STAT1, NABP1, ENSG00000288900, FTCDNL1, SPATS2L,
CFLAR, NOP58, FAM117B, CARF, WDR12, NDUFS1, EEF1B2, ENSG00000277502, CCNYL1, KANSL1L, AC006994.2, ATIC, BCS1L, ZNF142, ABCB6, SPEGNB, CHPF, TMEM198, FARSB, NUCLEOLIN, UBE2F, UBE2F-SCLY, HES6, PER2, ENSG00000283635,
ANKMY1, DUSP28, HDLBP, STK25, ENSG00000289555, DTYMK, ING5, ENSG00000233806, LINC03100, ENSG00000291147, NRSN2-AS1, PDYN-AS1, NOP56, MIR1292, PCED1A, VPS16, ITPA, ENSG00000289494, GPCPD1, TRMT6, MCM8, ENSG00000286235, ESF1, NDUFAF5, KAT14,
PET117, CFAP61, CRNKL1, XRN2, AL117332.1, NXT1, GZF1, ENTPD6, TGIF2, TGIF2-RAB5IF, TOMM34, PCIF1, AL162458.1, SLC35H1, LOC124904917, CEBPB-AS1, AL357033.3, TCFL5, TPD52L2, ENSG00000268858, ENSG00000290226, UCKL1, PRPF6, URB1, ENSG00000256073,
AP001619.1, WDR4, RRP1, CFAP410, AP001062.2, ENSG00000182912, UBE2G2, ENSG00000236519, PICSAR, SLC19A1, BID, GRK3, GRK3-AS1, PITPNB, TTC28-AS1, ENSG00000277460, ZNRF3, THOC5, PES1, MORC2, TUG1, PISD, Z82244.1, Z95114.4, FOXRED2,
MPST, TST, ADSL, ENSG00000284431, RANGAP1, TEF, ACO2, PHF5A, CENPM, NUP50, NUP50-DT, AL008718.2, PIM3, MAPK8IP2, TRNT1, CHCHD4, TMEM43, NR1D2, NKIRAS1, XYLB, ACVR2B, SCN5A, SLC25A38, AC104850.2, LZTFL1,
AC099782.2, KIF9, KLHL18, CELSR3, ENSG00000228350, MON1A, HYAL2, MAPKAPK3, DCAF1, PARP3, RRP9, ABHD14B, ACY1, DUSP7, POC1A, WDR82, UQCC5, GNL3, PBRM1, AC097015.1, ENSG00000174840, AC092418.2, SLC25A26, KBTBD8, AC020655.1,
SUCLG2, SUCLG2-DT, MITF, FOXP1, RIOX2, ENSG00000184220, ADGRG7, ZBTB11, ZBTB11-AS1, SLC35A5, ATG3, POGLUT1, MIX23, WDR5B, ENSG00000242531, WDR5B-DT, KPNA1, LOC107984000, HSPBAP1, CNBP, LOC105374101, H1-10, ENSG00000249846, FAM86HP, MRPL3,
LOC105374114, DNAJC13, SRPRB, AC080128.2, ANAPC13, CEP63, ENSG00000288700, PCCB, ENSG00000249540, SSR3, GFM1, MFSD1, AC080013.5, KPNA4, KRT8P12, GOLIM4, EIF5A2, AC061708.1, MCCC1, KLHL24, AC131235.3, ALG3, EEF1AKMT4, EEF1AKMT4-ECE2, EIF4G1,
SENP2, ST6GAL1, ENSG00000289385, TFRC, MAEA, SLBP, MXD4, SLC75A1, ENSG00000249673, NOP14, GRK4, FAM86EP, ENSG00000253917, LYAR, ZBTB49, TBC1D14, AC097382.3, LAP3, PACRGL, SMIM20, TMEM33, ENSG00000249771, COMMD8, LOC107986277, NFXL1,
SNORA26, DANCR, LOC107986281, MIR4449, SCFD2, PAICS, PPAT, GRSF1, MTHFD2L, AC093677.2, SDAD1, SEPTIN11, ENSG00000289586, HNRNPDL, ENOPH1, LIN54, HERC3, FAM13A, TIGD2, SLC39A8, NFKB1, AF213884.3, CENPE, CYP2U1-AS1, HADH,
OSTC, GAR1, GAR1-DT, SNHG8, SNORA24, SEC24D, MAD2L1, ENSG00000250938, JADE1, PES1P1, AC015631.1, NOCT, ANAPC10, ABCE1, ENSG00000285713, SLC10A7, PPID, NAF1, TMEM192, SAP30-DT, CENPU, LRP2BP, ANKRD37, BRD9, TRIP13,
SLC45A2, MCCC2, ANKRA2, UTP15, JMY, RFESD, CAST, SLC25A46, WDR36, AC008572.1, COMMD10, ENSG00000271918, CDKL3, UBE2B, ENSG00000273345, CAMLG, MATR3, SPATA24, EIF4EBP3, LARP1, GEMIN5, RNF145, AC134043.2, NPM1, ATP6V0E1,
CREBRF, BNIP1, ENSG00000253172, RNF44, MXD3, AC008443.9, TUBB, PFDN6, WDR46, ZBTB9, ENSG00000274259, TBCC, CNPY3, ENSG00000287825, KLHDC3, MEA1, GCLC, SYNCRIP, ZNF292, LOC124901355, MDN1, NDUFAF4, ENSG00000287044, AMD1, DCBLD1,
NUS1, ENSG00000289372, ECHDC1, EPM2A, AL023806.1, GINM1, MTHFD1L, QKI, ENSG00000270419, DNAAF5, PRKAR1B, GET4, ELFN1-AS1, CHST12, SNHG26, ENSG00000288962, ENSG00000225264, DPY19L2P3, ENSG00000237004, MRPS24, LINC00957, ENSG00000285596, ENSG00000290758, POLD2, GCK,
HUS1, ASL, CRCP, ENSG00000290090, FZD9, VPS37D, SLC25A13, CCZ1P1, MCM7, SLC12A9, SLC12A9-AS1, DNAJC2, PSMC2, SLC4A2, LOC128092247, HTR5A, FBXO25, ENSG00000253695, PINX1, POLR3D, MIR320A, ERLIN2, LOC102723701, KAT6A, MRPL15,
RRS1, RRS1-DT, ZBTB10, Y_RNA, ZFAND1, E2F5, ENSG00000260493, NDUFAF6, CCNE2, MTERF3, PTDSS1, MTDH, AP002982.2, POP1, RIDA, UBR5, KLF10, EIF3E, EMC2, EIF3H, UTP23, FBXO32, AC083843.2, ENSG00000289405, TSNARE1,
MINCR, PYCR3, ADCK5, C8orf82, C8orf33, PUM3, ENSG00000289552, BRD10, MIR4665, DMAC1, CAAP1, NFX1, NOL6, UBAP2, RN7SKP114, ENSG00000288949, DNAJB5, DNAJB5-DT, ATOSB, CCDC107, RMRP, AL512604.3, EBLN3P, ZCCHC7, LOC105376034,
KLF9, C9orf40, ENSG00000203321, HNRNPK, ISCA1, SECISBP2, IARS1, ZNF367, NR4A3, NIPSNAP3A, ABCA1, AL359182.1, ELP1, ABITRAM, CTNNAL1, EPB41L4B, TXN, TMEM268, RABEPK, SLC2A8, NIBAN2, FPGS, ODF2, ENSG00000204055, NTMT1,
ASS1, RALGDS, SURF6, REXO4, UBAC1, DNLZ, SSNA1, ANAPC2, TOR4A, PNPLA7, DPH7, GTPBP6, PPP2R3B, AL732314.6, SLC25A6, TBL1X, TCEANC, GEMIN8, CLTRN, ENSG00000285602, CA5BP1, PRDX4, GK, ENSG00000238123, DDX3X,
KDM6A, UBA1, SLC38A5, RBM3, AC115618.1, PQBP1, TIMM17B, WDR45, PRICKLE3, RRAGB, SPIN4, OGT, XIST, PGK1, ATP7A, ENSG00000248503, MORF4L2, ENSG00000231154, LONRF3, STEEP1, UTP14A, FIRRE, RAP2C, BCAP31, RPL10,
AC245140.2, DKC1, FUNDC2, ENSG00000291215, ENSG00000225880, LINC01128, ENSG00000230021, NOC2L, PLEKHN1, C1orf159, ACAP3, AURKAIP1, MRPL20, ATAD3A, MIB2, NADK, TPRG1L, AL513320.1, LRRC47, KCNAB2, NPHP4, RPL22, ACOT7, AL031848.2, CAMTA1,
ENSG00000237436, ENO1, ENO1-AS1, PGD, CENPS, CENPS-CORT, AL139424.1, DFFA, MTOR, AGTRAP, MIIP, TNFRSF8, UBXN10, PLA2G2C, PINK1, MIR6084, ECE1, ZBTB40, KDM1A, TEX46, E2F2, ENSG00000289835, ENSG00000259984, PAFAH2, PDIK1L,
UBXN11, DHDDS, HMGN2, TMEM222, AL445490.1, FAM76A, AL020997.5, EPB41, MECR, HPCA, ZMYM6, ZMYM1, ENSG00000271741, GNL2, AL513220.1, INPP5B, POU3F1, MIR3659HG, PABPC4, LOC130932201, SCMH1, AC093151.8, PPIH, IPO13, ENSG00000288573,
ATP6V0B, ENSG00000285649, CCDC24, RNU5F-1, PLK3, TESK2, ENSG00000288208, AKR1A1, RAD54L, COA7, NDC1, HSD52, FGGY, DNAI4, MIER1, ENSG00000289394, SERBP1, SRSF11, AL353771.1, SSX2IP, C1orf52, CCN1, ZNHIT6, SELENOF, GTF2B,
KYAT3, RBMXL1, PTBP2, AC104506.1, ATXN7L2, CYB561D1, LAMTOR5, LAMTOR5-AS1, WDR77, ATP5PB, WNT2B, SLC16A1, ENSG00000226419, CSDE1, WDR3, GDAP2, RNVU1-19, AC253572.2, HJV, LOC124904613, ANP32E, RNU2-17P, PRPF3, CHTOP, ENSG00000271853,
AL162258.2, SLC39A1, CREB3L4, ADAR, PMVK, AL451085.1, SHC1, CKS1B, THBS3-AS1, MIR92B, THBS3, MTX1, CLK2, LMNA, ENSG00000289593, GPATCH4, MRPL24, IFI16, DUSP23, IGSF9, PFDN2, NIT1, PPOX, ENSG00000290115, B4GALT3,
FAM78B, POGK, TADA1, POU2F1, ENSG00000272205, BLZF1, NME7, MRPS14, KIAA0040, ABL2, STX6, DHX9, ENSG00000287808, IVNS1ABP, ENSG00000273004, GLRX2, ENSG00000290125, KLHL12, SNRPE, ELK4, CD55, SLC30A1, NEK2, NEK2-DT, BATF3,
SMYD2, RRP15, EPRS1, DUSP10, TAF1A, TAF1A-AS1, H3-3A, PARP1, PSEN2, ENSG00000288674, ABCB10, URB2, TAF5L, C1orf198, ENSG00000223393, TBCE, LOC124904559, HEATR1, MTR, EXO1, ENSG00000288723, HNRNPU, BX323046.1, AHCTF1, GTPBP4,
AL359878.1, WDR37, IDI1, PFKP, PFKFB3, PFKFB3-AS1, PRKCQ-AS1, SFMBT2, PROSER2-AS1, UPF2, CDC123, NUDT5, SUV39H2, ENSG00000272853, DCLRE1C, RPP38, RPP38-DT, RSU1, LOC105376435, NSUN6, MIR1915, DNAJC1, MTPAP, AL590068.1, EPC1,
ENSG00000233825, CREM, AL392046.1, ZNF33A, ZNF37BP, ZNF485, CAP1P2, PARGP1, TIMM23, MAPK8, ARHGAP22, TIMM23B-AGAP6, TIMM23B, PARG, SGMS1, ENSG00000226200, CISD1, TFAM, CCDC6, ADK, AP3M1, KAT6B, COMTD1, POLR3A, PTEN,
TNKS2, TNKS2-DT, TCTN3, ZDHHC16, EXOSC1, PI4K2A, AVPI1, SLC25A28, ENSG00000260475, COX15, CUTC, ENSG00000285932, CHUK, ENSG00000227492, SLF2, AL138762.1, MRPL43, TWNK, NFKB2, SLC68A1, ARL3, SFXN2, CNNM2, LOC107984265, STN1,
SMNDC1, GPAM, SHTN1, AC023283.1, PDZD8, CACUL1, EIF3A, ENSG00000289126, PRDX3, TIAL1, C10orf88, PSTK, BUB3, OAT, CTBP2, AL157888.1, EDRF1, EDRF1-DT, AL158835.2, C10orf143, PPP2R2D, STK32C, LRRC27, MTG1, LOC124906938,
PANO1, CD151, CTSD, AC068580.1, ENSG00000250644, TSSC4, NAP1L4, ZNF195, FAM86GP, ART5, NUP98, PGAP2, SMPD1, MRPL17, TMEM9B, ENSG00000254860, DENND5A, PDE3B, NCR3LG1, AC124798.2, TMEM86A, CCDC34, PAX6, WT1-AS, WT1,
ENSG00000273677, ENSG00000278822, QSER1, HIPK3, NAT10, TRIM44, COMMD9, SLC35C1, PHF21A, AMBRA1, MADD, CELF1, MTCH2, NUP160, ZFP91, ENSG00000255073, PATL1, PRPF19, ENSG00000257052, FADS2, FADS1, UBXN1, HNRNPUL2, HNRNPUL2-BSCL2, STX5,
STX5-DT, TEX54, SLC3A2, MARK2, STIP1, ENSG00000289486, PPP1R14B, PPP1R14B-AS1, ESRRA, PRDX5, TRMT112, EHD1, ATG2A, CDCA5, ZFPL1, ZNHIT2, AP003068.3, ENSG00000278952, SYVN1, CDC42EP2, LTBP3, KAT5, FOSL1, SLC29A2, MRPL11,
DPP3, ENSG00000255517, CTSF, RBM4B, LRFN4, CDK2AP2, ENSG00000289343, FAM86C2P, TCIRG1, CHKA, ENSG00000255236, KMT5B, IGHMBP2, MRPL21, LTO1, FAM86C1P, ENSG00000291186, RNF121, XNDC1N, XNDC1N-ZNF705EP-ALG1L9P, ARAP1, ATG16L2, ENSG00000285693, FCHSD2, PAAF1,
COA4, ARRB1, DGAT2, DGAT2-DT, THAP12, GVQW3, TSKU, TSKU-AS1, RSF1, AAMDC, ALG8, KCTD21-AS1, NARS2, ANKRD42, ANKRD42-DT, DLG2, TMEM126B, CTSC, LOC101929174, PIWIL4, TMEM123, DYNC2H1, SLC35F2, ACAT1, AP002433.1,
DLAT, TIMM8B, SDHD, ENSG00000255292, SIK3, AP000936.1, PAFAH1B2, ENSG00000254678, UBE4A, VPS11, LOC124902769, DPAGT1, ENSG00000289124, CCDC15, CCDC15-DT, EI24, STT3A, ENSG00000149557, SNX19, VPS26B, NCAPD3, RAD52, ERC1, AC004803.1, ITFG2-AS1,
ITFG2, ENSG00000258325, FOXM1, RHNO1, TULP3, CRACR2A, ENSG00000283138, LTBR, NCAPD2, MRPL51, GAPDH, ENSG00000255966, MLF2, LRRC23, ENSG00000111671, RPL13P5, U47924.1, LPCAT3, NECAP1, ENSG00000279865, FAM90A1, ALG1L10P, RIMKLB, ETV6, GPRC5D-AS1,
AC092112.1, ATF7IP, ENSG00000244573, ENSG00000290040, ARHGDIB, AEBP2, RECQL, GOLT1B, LDHB, ENSG00000285854, BCAT1, ENSG00000255921, CCDC91, AC022364.1, ENSG00000233381, PRICKLE1, SCAF11, ENSG00000289046, SLC38A1, DDN, KMT2D, PRPF40B, NCKAP5L, BCDIN3D-AS1, GPD1,
MIR1293, ATF1, SPRYD3, CSAD, ZNF740, SLC61A1, ESPL1, MAP3K12, ATF7, ATF7-NPFF, DNAJC14, TMEM198B, NABP2, ENSG00000144785, CNPY2, TIMELESS, PTGES3, NAB2, STAT6, SHMT2, AC137834.2, COXFA4L2, R3HDM2-DT, OS9, TSFM,
CTDSP2, USP15, MIR6125, MIRLET7I, LINC01465, PPM1H, KICS2, ENSG00000243024, TBC1D30, GNS, ENSG00000288591, AC025262.4, LLPH, LLPH-DT, DYRK2, SLC35E3, CCT2, MIR3913-1, MIR3913-2, RAB21, NAP1L1, METTL25, CCDC59, EEA1, UBE2N,
MRPL42, GAS2L3, UQCC6, TDG, ENSG00000288744, TMEM263, TMEM263-DT, CRY1, AC078929.1, PRDM4, AC008119.1, IFT81, GPN3, FAM216A, SH2B3, MAPKAPK5, MAPKAPK5-AS1, ENSG00000292259, ERP29, TMEM116, OAS3, RBM19, TBX3, PEBP1, PXN,
TRIAP1, GATC, MLEC, C12orf43, P2RX7, ORAI1, RHOF, AC084018.1, LINC02985, MLXIP, DIABLO, VPS33A, ENSG00000256861, MPHOSPH9, MTRFR, ATP6V0A2, ENSG00000280354, ENSG00000256128, AC079949.2, SFSWAP, ENSG00000279283, ZNF891, ZNF10, ENSG00000256825, LINC00540,
CPAP, CDK8, AL353648.1, USPL1, SOHLH2, WBP4, TSC22D1, ENSG00000225727, AL138963.4, SLC25A30, ENSG00000251015, ESD, SUCLA2, NUDT15, FNDC3A, CDADC1, ENSG00000288743, ENSG00000176124, DLEU2, ENSG00000275559, ENSG00000276089, RNASEH2B, ENSG00000233672, INTS6, INTS6-AS1,
CKAP2, CKAP2-DT, KLF5, UCHL3, ENSG00000261553, CLN5, ENSG00000283208, FBXL3, MYCBP2-AS1, MYCBP2, LOC127898562, OBI1, AL445255.1, ABCC4, TM9SF2, ENSG00000203441, PCCA, ENSG00000274605, GGACT, ARHGEF7, AL353704.1, F10-AS2, RASA3, CHAMP1, CCNB1IP1,
PARP2, AL355075.4, RPPH1, SUPT16H, LOC107984643, TOX4, RAB2B, METTL3, TRAJ7, MRPL52, BCL2L2, EMC9, SDR39U1, ENSG00000258744, BAZ1A-AS1, PPP2R3C, PRORP, ENSG00000258790, PNN, PNN-AS1, DORIP1, ENSG00000258633, PRPF39, PRPF39-DT, MIS18BP1,
RPS29, RN7SL1, LRR1, ARF6, VCPKMT, TXNDC16, GPR137C, LINC00520, NAA30, PSMA3, PCNX4, PCNX4-DT, C14orf39, PPP2R5E, ESR2, AL161756.1, MAX, GPHN, MIR4505, ACYP1, ZC2HC1C, TMED10, AL691403.2, AF111167.1, ENSG00000289340,
IRF2BPL, AC007686.3, EFCAB11, ENSG00000259053, PPP4R3A, ATXN3, GOLGA5, LYSET, MOAP1, ENSG00000259066, DDX24, IFI27L1, CLMN, LINC02292, GLRX5, SNHG10, SCARNA13, PAPOLA, ENSG00000260806, WARS1, WDR25, AL118558.3, ENSG00000289482, MOK, TRAF3,
INF2, ADSS1, HERC2P2, GOLGA6L2, FAN1, KLF13, EMC4, SLC12A6, MEIS2, SPRED1, BUB1B, BAHD1, RAD51, RAD51-AS1, EXD1, CHP1, OIP5-AS1, RTF1, STARD9, EPB42, SERF2, SLC28A2-AS1, AC051619.11, DUT, DUT-AS1,
GABPB1, ENSG00000244879, GABPB1-IT1, DNAAF4, DNAAF4-CCPG1, ADAM10, ENSG00000286897, MINDY2, MINDY2-DT, ICE2, RORA-AS1, USP3, AC007950.2, PPIB, CSNK1G1, AC013553.3, CLPX, RNU5B-1, LINC01169, RNU6-1, TLE3, MYO9A, SENP8, HEXA, HEXA-AS1,
ENSG00000260729, ARIH1, ENSG00000261423, CLK3, AC100835.1, PPCDC, COMMD4, MAN2C1, ENSG00000260274, AC105137.2, IMP3, AC105020.6, LINGO1, HYKK, RASGRF1-AS1, EFL1, SAXO2, SNHG21, AC105339.6, PDE8A, FANCI, POLG, POLG-DT, AC106028.2, AC106028.4,
AC107976.1, NR2F2, MIR1469, LINS1, SNRPA1, SNRPA1-DT, TM2D3, ENSG00000289028, AXIN1, DECR2, RAB11FIP3, AL023881.1, RAB40C, METTL26, MCRIP2, TSR3, GNPTG, UNKL, UNKL-AS1, UQCC4, JPT2, MRPS34, EME2, NUBP2, SPSB3,
RPS2, ENSG00000255198, ENSG00000255513, TBL3, ENSG00000277602, ZNF598, NTHL1, TSC2, PKD1, MIR3180-5, MLST8, RNPS1, ENSG00000260778, CEMP1, MIR3178, KCTD5, ENSG00000279901, SRRM2-AS1, KREMEN2, AC004233.1, AC004233.2, HCFC1R1, THOC6, ZNF213, ZNF213-AS1,
TRAP1, CORO7-PAM16, CORO7, DNAJA3, HMOX2, NMRAL1, DNAAF8, ANKS3, ZNF500, UBN1, GLYR1, ALG1, NAGPA, EEF2KMT, CARHSP1, TXNDC11, ZC3H7A, AC010654.1, U95743.1, NTAN1, RRN3, ENSG00000260735, ABCA15P, SMG1P3, GGA2,
PLK1, ATXN2L, AC145285.3, SLC7A5P1, ENSG00000288632, MAZ, AC009133.4, PAGR1, TBX6, ZNF48, SEPHS2, ENSG00000260899, TMEM265, MIR762HG, MIR4519, SETD1A, AC135048.3, STX4, FUS, ARMC5, AC026471.1, LOC124900375, MT2A, CIAPIN1, COQ9,
KIFC3, CFAP20, ENSG00000260927, CFAP263, SLC38A7, GOT2, ENSG00000245768, ENSG00000260851, HSD11B2, AC009061.1, ATP6V0D1, ATP6V0D1-DT, ACD, PARD6A, ENSG00000261884, DPEP2, NFATC3, SLC7A6, SLC7A6OS, PRMT7, NIP7, COG8, EXOSC6, DDX19A, DDX19A-DT,
ST3GAL2, IST1, AC099508.1, ZFP1, ADAT1, GCSH, ENSG00000260643, ENSG00000284512, TAF1C, MAP1LC3B, KLHDC4, ENSG00000224888, AC135782.3, ZNF778, ANKRD11, ENSG00000197912, CHMP1A, SPATA33, CDK10, LINC02166, FANCA, URAHP, AC133919.2, GEMIN4, DBIL5P,
GLOD4, MRM3, TIMM22, YWHAE, INPP5K, PITPNA-AS1, SLC43A2, CAMTA2, AC004771.3, C1QBP, ENSG00000215067, RNASEK, DVL2, PHF23, GABARAP, ENSG00000279641, ELP5, CTDNEP1, EIF5A, NEURL4, ENSG00000224647, CD68, MPDU1, MPDU1-AS1, RNF227,
AC129492.2, NDEL1, ELAC2, COX10, COX10-DT, ZNF286A, ENSG00000255104, SNHG29, ENSG00000277108, AC104024.3, DRC3, TOM1L2, DRG2, SMCR8, TOP3A, MAPK7, NATD1, LINC03146, ENSG00000263368, TMEM97, BLTP2, DHRS13, AC104564.4, SSH2, EFCAB5,
UTP6, ZNHIT3, MRM1, AATF, TADA2A, DUSP14, SOCS7, PLXDC1, CASC3, CDC6, RARA, KRT10, STAT5B, MLX, PLEKHH3, EZH1, RPL27, DHX8, ETV4, ENSG00000233483, ENSG00000267278, GOSR2, ENSG00000261886, ENSG00000262633, CDK5RAP3,
HOXB3, UBE2Z, ENSG00000248278, DLX4, LRRC59, ANKRD40, LUC7L3, NME2, RNVU1-34, TRIM37, LOC124904039, AC025048.1, TANC2, AC005972.3, CCDC47, DDX42, ENSG00000291117, LRRC37A3, GNA13, ENSG00000289587, KPNA2, AMZ2, AC005332.1, NAT9, SLC38A12,
NT5C, ENSG00000279035, CASKIN2, TSEN54, WBP2, FBF1, RNF157, SPHK1, SEC14L1, SNHG20, SCARNA16, MIR6516, TNRC6C, SYNGR2, TK1, AFMID, CBX2, CBX8, CCDC40, TBC1D16, CEP131, FAAP100, HGS, ARL16, P4HB,
ARHGDIA, PYCR1, RAC3, DCXR, DCXR-DT, FOXK2, WDR45B, ENSG00000279613, USP14, THOC1, ENSG00000263884, SMCHD1, CBX3P2, IMPA2, SNRPD1, SLC35D4, RPRD1A, CTIF, POLI, ENSG00000277324, TXNL1, NARS1, ATP8B1-AS1, NEDD4L, ZCCHC2,
BCL2, VPS4B, CNDP2, ZNF407, ZNF407-AS1, LINC01029, CTDP1, CTDP1-DT, AC068473.5, RBFA, AC090360.1, BSG, WDR18, ATP5F1D, NDUFS7, PLK5, TCF3, SPPL2B, LSM7, LMNB2, SLC39A3, ENSG00000267001, ZNF57, ZNF77, FZR1,
MFSD12, AC005786.2, CACTIN, APBA3, MRPL54, PIAS4, ZBTB7A, YJU2, ENSG00000280247, UBXN6, MYDGF, DPP9, FEM1A, AC005523.1, RFX2, ALKBH7, KHSRP, MCOLN1, XAB2, PET100, ENSG00000268400, MAP2K7, AC010336.1, SNAPC2, ENSG00000291231,
ENSG00000266950, MRPL4, ENSG00000167807, FDX2, RAVER1, AC114271.1, CDKN2D, ILF3, ILF3-DT, TMED1, C19orf38, EPOR, DHPS, ENSG00000285589, FBXW9, CALR, NFIX, TRMT1, PALM3, DDX39A, AC005785.1, WIZ, EPS15L1, CHERP, AC008764.6,
MED26, ENSG00000141979, MYO9B, HAUS8, MVB12A, AC010319.3, RPL18A, CCDC124, ARRDC2, MPV17L2, GDF15, ISYNA1, COPE, DDX49, NR2C2AP, GATAD2A, ZNF253, ZNF507, AC010504.1, PDCD2L, LSR, ZBTB32, U2AF1L4, ENSG00000188223, PSENEN,
ENSG00000267120, WDR62, THAP8, ZNF146, ZNF565, ZNF850, ZNF850-DT, ZNF573, ENSG00000267422, DPF1, TSLIG3C, MAP4K1, EIF3K, SIRT2, NFKBIB, FBXO17, AC011455.6, TIMM50, DYRK1B, PSMC4, AKT2, PLD3, C19orf47, SNRPA, ACTMAP,
DEDD2, ZNF526, ERF, NECTIN2, CLPTM1, CLASRP, PPP1R37, ENSG00000267348, NKPD1, VASP, EML2-AS1, ENSG00000267395, PPP5C, ARHGAP35, SLC8A2, KPTN, ENSG00000268061, NAPA, GRWD1, CYTH2, LOC105372430, FTL, SNRNP70, PPFIA3, C19orf73,
AC011450.1, PIH1D1, PNKP, IL4I1, ATF5, NUP62, VRK3, ZNF473, ZNF614, ZNF766, ZNF321P, ZNF761, TPM3P9, ENSG00000228323, PRPF31, TFPT, LENG8, LENG8-AS1, EPS8L1, DNAAF3, LOC124904795, UBE2S, ISOC2, ZNF628, ENSG00000269859,
ZNF865, ZNF581, U2AF2, ZNF444, ZNF17, ZNF551, ENSG00000269026, ENSG00000268750, ZNF587B, ZNF587, ZNF417, ENSG00000269476, ZNF8-ERVK3-1, ZNF8-DT, ZNF8, ERVK3-1, RPS5, MIR4754, ZNF584, ENSG00000232098, ZNF324B, SLC27A5, SH3YL1, ACP1, RNASEH1,
RNASEH1-DT, ENSG00000286905, COLEC11, ENSG00000236790, ID2, KLF11, RRM2, HPCAL1, FLJ33534, CIMIP5, E2F6, DDX1, ASXL2, SLC5A6, ATRAID, SNX17, IFT172, CCDC121, GPN1, BABAM2, RBKS, FOSL2, TRMT61B, YPEL5, MEMO1
